Organism: Homo sapiens
Source: Harmonizome dataset HPO Gene-Disease Associations
Set type: phenotype
Association: gene-phenotype associations by mapping disease genes to disease phenotypes
Measurement: association by data aggregation

Genes (37):
LMBR1 IHH SLCO5A1 SHOX SULF1 ZIC3 FGF9 PTDSS1 GPC6 FGFR1 TRPV4 NOG TGFB1 GNPTAB FLNA TBX5 CYP26B1 ATP7A FGFR2 EXT2 RUNX2 RBM8A GDF5 SALL4 AGPS
RNU4ATAC EXT1 FLNB POR GNPAT WNT7A PITX1 GSC TBX3 DYM IFT122 RECQL4

Gene list: abnormality of the humerus
An abnormality of the humerus (i.e., upper arm bone). (Human Phenotype Ontology, HP_0003063)
Link: http://compbio.charite.de/hpoweb/showterm?id=HP:0003063
